Organism: Homo sapiens
Source: Probes & Drugs

Targets (4):
- XDH (xanthine dehydrogenase): biochemical pActivity 5.11
- MAPK14 (mitogen-activated protein kinase 14): biochemical pActivity 5.4
- MAPK10 (mitogen-activated protein kinase 10): biochemical pActivity 4.26
- DPP4 (dipeptidyl peptidase 4): biochemical pActivity 4.38

Compound: Ombuin
